Organism: Homo sapiens
Source: Enrichr library CCLE Proteomics 2020
Set type: proteins with high abundance in a cell line or tissue by mass spectrometry
Resource: https://portals.broadinstitute.org/ccle

Genes (590):
ABCD3, UBN1, GOSR1, STAG1, COXFA4L2, ALG13, CXCL8, CISD1, EOLA2, KNOP1, TMED3, TC2N, MLPH, CTAGE15, ELAPOR1, PKMYT1, TTC17, B3GALNT1, CNTLN, FGG, MRPL51, HHIPL2, ABHD17C, NDUFB9, TMC4,
SECTM1, MAN1A2, PTGES2, NYNRIN, TMBIM6, TMEM135, NPR1, GALNT3, GLT8D1, ARRB2, MRPL48, PLEKHA6, TMED5, SLC25A37, MTX2, SLC44A1, SACK1F, H2AC21, NUDT6, COA6, TST, TSPAN15, RUNDC1, CHST11, TRAP1,
MRPS2, LRG1, ATAD2B, MSANTD3, CCDC127, H1-5, CNST, PDSS1, MBD4, KLHL20, ZNF367, CNOT11, DNAJC3, NDUFB5, MRPS34, MIA3, SPIRE1, MORC4, ZBTB40, AZGP1, CREBBP, TM9SF1, XPNPEP3, MUC5AC, INTS3,
ASXL3, WHAMM, ALG2, STN1, CPE, PTGES, PELI2, ZNF496, LRRN4, ABHD5, KAT6A, RAB35, RPS19BP1, MT-ND3, COQ9, RPP25, LDAH, SCFD2, COX4I1, OXLD1, EXT1, MRPS10, ADAM8, GUCD1, ZNF319,
ICOSLG, LRP12, AGR3, TMA16, MTX1, DHTKD1, VSTM2L, SEMA5B, HIF1A, LRRC45, S100A16, SRPRB, CIB1, TMEM186, RAB11A, RNF139, PCSK6, TRAPPC14, MT-CO2, JTB, DIPK1A, GLB1L3, MGAT4B, BRMS1, PRODH,
CP, SLC29A3, MRPS33, MRPL4, MRPL40, BACE2, MRPL20, SLC9A8, SPIN4, PNKD, DCHS2, DLG3, NUCB2, FH, MTERF3, MBTPS1, ZNF142, CPS1, SLC25A1, ALDH6A1, HS6ST1, UGT1A9, NDUFAF8, COXFA4, SRCIN1,
PLEKHH3, SQLE, MACO1, MRPS15, USP3, EXPH5, TRPC1, UQCRQ, PARN, PYCR1, EMC8, AURKAIP1, CSGALNACT2, CD83, GFM1, SPSB2, MINDY1, UPK1B, CENPV, MCM10, VSIG10L, SLC34A2, POLR3B, ZNF48, RAB3D,
SACK1A, CLCN2, CDCA7, EXD2, IL15RA, FAM194C, MRPL47, ATP2B1, FAM111B, EXTL2, PTGS1, MUC5B, DUSP22, ESRRB, ETFA, YIPF3, SMARCA1, POLR3E, ANOS1, RFNG, ORMDL2, PTPN3, UBXN8, TOPORS, BOLA1,
RAD21, TADA2A, ZBTB7B, EFCAB5, DAP3, MYO5C, RABL3, TAPBPL, GPHRB, DLST, OLFML2B, TXNRD2, ARSD, SLC12A7, NPTN, ELL3, RAD54B, ODF2, PON1, XYLT2, RMDN3, POLR3A, CLDN7, TMED2, RHPN1,
YIPF4, SLC12A5, ALG14, SCO2, CENPB, DPAGT1, B4GALT1, DBT, TIMM23, TMEM219, MUC1, NBAS, FICD, GRAMD1A, NTHL1, SELENOS, ACBD3, NOMO2, DAB1, MRPL10, MRPL34, NDUFC2, CUX1, LCOR, RAB36,
PDZD8, FARS2, CCDC112, PLLP, ADAT3, FCHSD1, LTAP1, ECHDC3, ATAD2, CTSC, STK36, NDUFB11, DNAJC15, ADAM15, EME1, ABCG2, VRK2, ECT2, SORL1, RASIP1, SDF2L1, ZNF652, ACAD9, KAT6B, GCNT3,
NCKAP5, SLC33A1, NDUFB10, MIGA2, TMED10, TMC5, CDC50B, NPDC1, SLC25A6, KMO, WDR76, REEP5, CHCHD1, SNX16, MRPS12, KIAA0319, MGAT4A, PITRM1, RDH10, SMDT1, VTI1A, NOP10, MPPE1, VMA22, GLYR1,
N4BP3, TMED9, TMEM92, PCK2, SUCLG2, TBC1D23, MRPS11, KIAA1549L, ZNF280C, ALDH18A1, THEM4, RNFT1, SHC4, MRPS24, MYO1D, KANSL1L, VMA12, TBC1D31, CST3, BAZ1A, SLC25A10, ZSCAN31, C2CD2L, C6orf89, ERBB3,
CEPT1, PEX13, TMEM184C, NDUFB6, MRPL53, SLC25A3, FZD8, SPX, SULT2A1, ENGASE, ATAD1, GALNT6, PROM2, NARS2, BCAS1, UBR5, SLC71A2, TBL2, AMBP, REM1, SNX21, ATAD5, TEX264, IGFBP2, FBXW2,
ATP2A2, CFTR, TM9SF3, CCBE1, AGAP1, ZNF777, EXO1, ZNF275, EPC1, ETFB, SDHD, FGB, SLC30A5, GHITM, CCDC88C, PLTP, GALNT10, TIMM10, RARRES2, BRCA1, POLR3C, SFMBT2, UNG, CLN3, ABCG1,
DDX10, ZNF668, RPRD2, PLXND1, BPIFB1, MTF2, TCEA3, DLAT, MRPL24, SLC12A2, C2CD2, ATP7A, MRPL3, CREB3L2, TRMU, BCAP31, SEC22A, RNF26, ISL2, SLC25A28, DECR1, ZKSCAN3, PIWIL2, SFXN4, TMC1,
SLC61A1, DDRGK1, MEGF9, CHD4, PCGF1, FUNDC2, TCTN3, TMEM165, KATNAL1, SLC25A31, NOA1, TIMM17B, NCCRP1, SLC30A6, SIL1, DNAJB12, ZNF562, CPT1A, ALDH2, STK16, SUCLG1, ANKRD20A1, PAEP, GALNT7, ERN2,
ATP2A3, EZH2, POLR3F, VTCN1, DNAJC14, CTAGE1, MRPL41, SDR16C5, CPD, OAT, SLC30A7, PNPLA2, AGR2, TARS2, KIAA1958, GOLGB1, TDRKH, STOML1, ENY2, DNAJA3, SMARCA4, TMEM65, BRD1, CARD14, DTL,
PCSK9, GOLM2, EPHX1, ADAR, KIF22, BCDIN3D, PDE8A, WWP2, TBC1D30, METAP1D, ALG1, SLC25A40, PMPCB, C14orf93, USP15, PC, RPUSD4, C2CD3, SYTL2, DLL1, CLCC1, TMPRSS4, CA12, CACNB2, GPT2,
CCDC149, PRPF40B, MCL1, LYRM1, RUSF1, CYP24A1, TSPAN7, AOAH, GOLM1, RRP12, CANT1, CRCP, FECH, RUBCN, LY96, TSPAN6, MRPL16, EIF2AK3, MAN2A1, PIGO, SP140L, ALDH1L2, TMEM167B, RBM34, VPS13B,
MRPL19, TOPBP1, UBE4A, GOLGA2, ANK3, NDUFAF6, CANX, SLC71A1, MCM9, RSL1D1, SLC35A5, PBRM1, MIA2, DHRS3, MRPS18A, ACBD4, SIRT7, MRPL30, CD47, DDX24, MAP3K10, SLC41A3, DENND11, GPD2, ZC3H3,
ACP6, GRAMD1B, RBP4, ZNF317, FBXO28, PTPRE, CISD2, ZBTB41, GTPBP8, GLCE, TMPRSS11E, AQP3, CTSL, MYO19, MRPL18, SAP30L, TMEM267, LRRC59, MTERF2, SLC25A5, CARD6, TRIB1, MTHFD2, ZFYVE21, AKR1C4,
GOLGA5, CLPX, MXRA5, RINT1, ST3GAL4, PEX11B, MALSU1, MRPS28, CLPB, CERS2, PTRH2, ZBED3, SLC39A1, CLIP4, ACADSB, POC1B, TFB2M, POLR3H, FUT3, FGA, MRPL9, SGSM3, MUC19, METTL9, RXYLT1,
S100A14, MRRF, ST3GAL2, METTL25, HMOX2, USE1, NIBAN3, TMEM126B, KLK7, DDX28, TRIM35, SLC39A11, MRPL33, NFXL1, MISO1

Gene list: NCIH1437 LUNG TenPx18
